PBX4 (PBX homeobox 4)
Homo sapiens, ChEA3 tissue library, other lower GI

Content: genes co-expressed with the factor in samples of this tissue

Co-expressed genes (300):
AC079781.8, RP3-445O10.1, AC019178.2, OFD1P11Y, RP11-366M4.17, RP11-290L7.5, AC007679.1, RP11-428G5.1, OR4F5, ABHD17AP4, VENTXP3, TRAPPC2P2, RP11-566K19.9, RP13-926M18.1, ZNF859P, AC004461.4, OR2D3, RP11-555K12.2, SPDYE8, DAP3P2, SAMD10, CFAP46, RP11-359I18.1, KLF4P1, WDR38,
TMEM185AP1, TSGA13, DRC1, CTD-2587H24.4, CCDC177, RPS26P52, PRSS44P, LRRC71, SAXO4, TMEM38A, RP11-696L21.2, POM121L6P, RABL2A, FAM209A, FTH1P1, SPMIP8, CTB-134H23.2, CIMAP1B, RP11-487I5.4, DRC3, RP1-296G17.3, BTG4, FHAD1, FOXD4L6, RP11-467L19.8,
CFAP45, RPL22P19, GUSBP5, NEIL1, AC055733.1, MTCO2P19, HERC2P7, KRT8P48, RHPN1, ADGB, CFAP251, TNNI3, POLA2, TSNAXIP1, CCDC24, RP11-241F15.1, DRC7, CHCHD3P3, HMGB1P8, RFX2, DYTN, FAM90A25P, BCAP31P1, RP11-77H9.1, FSCN1P1,
HMGB1P38, AC007390.4, RP11-51L5.7, KRT19P3, BTBD6P1, DYNC2I2, CAPS, RP13-1032I1.10, OR4D1, CCT8L2, CDKN2D, ZMYND10, POLR3H, CACNA1F, BRIX1P1, RP11-217O12.1, LRRIQ1, SMCP, ART1, RP11-795H16.2, VTI1BP1, LRRC23, USP9YP3, CEBPZOS, SPOUT1,
DLEC1, CABP5, RP11-822E23.4, DNAH5, RP11-54D18.4, ZNF534, ASB18, RPL12P38, CFAP65, BHLHA15, PRKACG, C11orf91, UMODL1, VWA3A, MTCO1P14, SYNPO2L, H1-8, FAM120A2P, ENKUR, TM4SF19-DYNLT2B, RP11-480G7.2, RP3-437C15.1, DYNC2I1, RP11-193H5.7, ANKRD18A,
HMGB1P5, CTC-428G20.1, TPPP3, APBB3, HINFP, MSANTD1, CATSPERD, PHB1P5, NUDT17, CEACAM22P, RNF5P1, RIBC2, MTND2P21, RP11-571M6.15, ANKS3, RP11-123C21.2, RPL5P32, RPL26P19, TUT1, RP11-307E17.9, LRWD1, HSPBP1, CCDC33, RP11-1166P10.7, HOATZ,
SCAMP4, HMGB1P35, STMND1, RP11-477G18.2, RP5-1047A19.6, DNAAF11, FBXW4P1, PTMA, DNAL4, ZBBX, RIBC1, SLC22A11, SH2B1, DNAJB13, NLRP8, DYDC2, DYNLRB2, RPL35AP32, RP11-325P15.2, CFAP126, CH17-296N19.1, BCLAF1P1, CCDC78, AK8, RPL21P54,
MAPK15, CETN2, AURKC, KRT18P51, SPAG17, NPM1P18, CFAP276, KLF17, MTND2P38, CHKB-CPT1B, TRBV4-1, NOVA2, CABYR, KLF3P1, DRC12, RILPL2, PLAC8L1, BORCS7-ASMT, ZNF692, CCDC34, CFAP107, E4F1, CD300E, AHI1, EEF1B2P7,
LAMTOR3P2, CCDC92, RP11-409C19.2, RPL7AP26, KRTAP9-6, CDK11B, RPS3AP15, GDPGP1, PUM3, NPIPB3, PFDN6, ODAD4, PHACTR4, ATP5MC1P4, GSTA3, LIME1, CYP20A1, RPL32P3, ATF4P1, ATF4P2, ZNF74, CFAP144, FIMP1, DENND6B, ERICH1,
ZNF500, PTCD1, ANKUB1, SLC29A2, NACA4P, TSLIG3C, DDX27, HS3ST1, LRRC69, RP11-146N23.1, ZPR1P1, PCLAF, R3HDM2P2, GNAS, AC006116.27, CTD-3148I10.9, PPIAP33, AP000354.2, WFDC6, DNAAF3, STK32C, CFAP119, CFAP157, CUEDC1, CCDC174,
CFAP73, CRIP1, ZDHHC24, PRR19, EMX2, RP11-569D9.5, PPP2R3B, RPL32P34, NFIC, CFAP77, RP5-994D16.11, DUSP21, RP11-5A11.1, SYTL1, ANAPC16, CFAP53, SPEF1, BUD13P1, KLHDC9, RNF223, SURF1, TM4SF19, CFAP300, URAHP, CIMIP2A,
AC010287.1, SKA1, ILKAP, RFNG, PABPC1P1, RP11-49K24.6, LARP1B, LRRTM4, GRM4, LRRC10B, CCDC74B, TMEM91, CSNK1D, BRD3, MOK, RP1-217P22.2, YJU2B, IGHMBP2, CDK20, RP11-209M4.1, GGA1, DNAAF1, SLC17A7, LRRC73, SLC49A3
